Organism: Saccharomyces cerevisiae S288C
Source: Gene Ontology annotations
Aspect: biological process
Evidence codes: IBA biological aspect of ancestor; IEA electronic annotation; IMP mutant phenotype; NAS non-traceable author statement

Genes annotated directly (8):
- ARC18 (Arc18p): involved in, NAS PMID:15485833; IEA; IBA
- ARC35 (Arc35p): involved in, NAS PMID:15485833; IEA; IBA
- ARC19 (Arc19p): involved in, NAS PMID:15485833; IEA; IBA
- BZZ1 (Bzz1p): involved in, IBA
- ARC40 (Arc40p): involved in, NAS PMID:15485833; IEA; IBA
- ARC15 (Arc15p): involved in, NAS PMID:15485833; IEA; IBA
- ARP3 (actin-related protein 3): involved in, NAS PMID:15485833; IMP PMID:16862144; IBA; IEA
- ARP2 (actin-related protein 2): involved in, NAS PMID:15485833; IMP PMID:16862144; IBA; IEA

Complexes and other annotated entities (1):
- Actin-related protein 2/3 complex: involved in, NAS PMID:15485833

GO term: Arp2/3 complex-mediated actin nucleation
The actin nucleation process in which actin monomers combine to form a new branch on the side of an existing actin filament; mediated by the Arp2/3 protein complex and its interaction with other proteins.
Identifier: GO:0034314
Synonyms: actin filament branch nucleation; branched actin filament nucleation
Parent terms: is a actin nucleation
